# inositol phosphate biosynthetic process

Organism: Sus scrofa
Source: Gene Ontology annotations
Aspect: biological process
Evidence codes: IBA biological aspect of ancestor; IEA electronic annotation

The chemical reactions and pathways resulting in the formation of an inositol phosphate, 1,2,3,4,5,6-cyclohexanehexol, with one or more phosphate groups attached.

Genes annotated directly (4):
- IPMK (inositol polyphosphate multikinase): involved in, IEA
- IPPK (inositol-pentakisphosphate 2-kinase): involved in, IBA
- PPIP5K1 (diphosphoinositol pentakisphosphate kinase 1): involved in, IBA
- PPIP5K2 (diphosphoinositol pentakisphosphate kinase 2): involved in, IBA

Genes annotated directly: involved in, IEA; IBA (6):
- IP6K3 (inositol hexakisphosphate kinase 3)
- IP6K1 (inositol hexakisphosphate kinase 1)
- A0A5G2QKY7
- IP6K2 (inositol hexakisphosphate kinase 2)
- ITPKA (inositol-trisphosphate 3-kinase A)
- ITPKC (inositol-trisphosphate 3-kinase C)

Identifier: GO:0032958
Synonyms: inositol phosphate anabolism; inositol phosphate biosynthesis; inositol phosphate formation; inositol phosphate synthesis
Parent terms: is a inositol phosphate metabolic process; is a polyol biosynthetic process; is a organophosphate biosynthetic process
